# Anterodorsal nucleus

Organism: Mus musculus
Source: Enrichr library Allen Brain Atlas
Set type: genes expressed above or below the brain average in a brain structure
Resource: http://www.brain-map.org/

Up-regulated or higher (354):
Grm1, Sntb1, Cfap52, Phactr2, Adap2, Col27a1, Cab39l, Xkr9, Cxcl5, Vim, Zic4, Cd82, Slc39a13, Pdpn, Il36b, Ca9, Ca12, RNASET2, Tekt1, Cnn3, Dnajc3, Tmem212, Rspo1, Ccdc125, Hspb8,
Folr1, Ccdc17, Cxcl12, Tnfsf8, Adgrg7, Neurl2, Lef1, Musk, Ace, Ndor1, Ly6g5b, Arhgef40, Rad1, Ttr, Ephx1, Acyp1, Naa30, Clec4d, Acacb, Apof, Ggh, Pcdh9, Iah1, C1ORF192, Cyb5r2,
Kl, Cntn4, Slc16a2, Pax1, Steap1, Fabp5, Capsl, Prpf40b, Os9, Ctsc, Col4a4, Amotl1, Txndc8, Ak7, Lepr, Oplah, Arhgap42, C15ORF26, Ocel1, Mapk15, Sema3b, Slc16a9, Ddah1, Lamc3, Prkcd,
Dock6, OR7C1, Npc2, Msx1, Eml3, Abca9, Odad4, Armc2, Tmem245, Cd9, Gzma, Il36a, Nek11, Myo7a, Gjc1, Ttc16, Kcnj13, Pcolce2, Col8a1, Lrrc36, Rbm27, Ttll10, Clmn, Ppil6, Il1a,
Idh2, Pdia4, Akap14, Cltrn, Ezr, Map3k8, Lrp10, Kif26a, Lgals3bp, Atp11a, ZNF726, Slc6a16, C2cd4c, C9ORF135, Ramp3, Trpm3, Trpv4, Zfp507, LOC728637, Lin52, Alas2, Nectin4, Limd1, Slc39a12, Slc26a11,
Lrrtm2, Inpp4b, Samd5, F13b, Slc12a2, Fam91a1, Tmc7, Spag16, Aqp1, Tnfaip8, Ddr1, Rgs20, Calml4, Zan, Col8a2, TMEM110-MUSTN1, Megf11, Foxa2, B9d1, Cdhr4, Ctns, Vav1, Aknad1, Atpsckmt, Or4k5,
Pbxip1, Osbpl5, Mrpl41, Tceal7, Tmem107, Adgrv1, Ttc21a, C16ORF78, Saxo4, Dlec1, Cacna2d4, Lbr, Lratd2, Zmat4, Tmem72, Gnat3, Prlr, Ephx2, Ppfibp2, Gnpda2, ADH1C, Rbpms, Myo5c, Chst10, Nid2,
Timp3, Cobll1, F2r, Kif9, Abcc4, S100a1, Slc15a4, Eppk1, Cfap70, Id1, Ptpn11, Tgfb2, St6galnac2, Usp18, Morc4, Efhc1, Rin3, Ttll8, ZNF658, Nt5e, Efemp1, Parvb, Or14j1, Pold4, DEFB116,
Cfap100, Pltp, Prps2, Or6n1, Odad1, Zcwpw2, Ech1, Mycbp, Fbxl13, Triobp, Wls, Rarres2, Prss45, Lrrc55, Cnmd, Mfrp, Gprin2, Ca14, Serpinh1, Abca4, Csrp2, Poldip3, Atp11c, Gss, C11ORF88,
Nanos3, Pgpep1l, Ism1, Ampd1, Nkd1, Fam174a, Sorbs3, Tssk4, Caprin2, Ccdc134, Itgb2, Cldn2, Wfdc2, Fam151b, Gng5, Slc31a1, Ptges3l, Slc13a4, Cecr2, Igfbp2, Ptcra, Stxbp4, Prox1, Tmem232, C20ORF96,
Traf3ip2, Tbc1d21, Id4, Dhrs9, Lrrc23, Oit3, Awat1, Itpripl1, Vhl, Gpx1, Inmt, Pcolce, Slitrk6, Irf8, Dynlt4, Spn, Mavs, Hpgd, Sostdc1, Fam81b, Tcn2, Foxj1, Mgst2, Atp7a, C9ORF117,
Zmynd10, Naaa, Pnp, Tm4sf1, Clec4g, Enkur, Cuzd1, Cldn1, Sim1, Dbi, Endog, LOC100505767, Tmprss15, Tifa, Mlf1, Mmp14, C17ORF53, Drc11, Pter, Glp1r, Or4n5, Uros, Mxra8, Col9a3, Mmut,
Zcchc4, Krt18, Vwa3a, Dnali1, Epo, Mybl1, Zcchc24, Wfdc9, Gulp1, Grk5, Cd63, Lrrc46, Clec14a, Or10a2, CCDC169-SOHLH2, Duox1, Drc7, Dsg2, Dydc1, Slc22a2, Wwtr1, Klk7, Rbm47, Prom2, Dnai3,
Ntaq1, Ano1, Vgll1, Myo3b, Dynlrb2, Ap4m1, C19ORF57, Adam12, Spag8, Kcnh6, Clu, Spata25, Smpdl3a, Rrm2, C9ORF116, Mvk, Kif6, Ttc36, C2ORF40, Col6a6, Plekhg1, Ctnna1, Cfh, Ankrd44, C11ORF65,
Syt6, Parp4, Acaa2, Efhc2

Down-regulated or lower (391):
Srgap3, Guca1b, Eif5, Crh, Acsf3, Cds2, Sgcz, Proc, Pold2, Itfg1, Gspt2, Amz1, Adcy3, Rnf40, Aipl1, Gab3, Phb2, Atp6v0e2, Gjd2, Arnt2, Crtac1, Apoa2, Cdk1, Tnfrsf12a, Slc9a6,
Cdk10, Uckl1, Ccnh, Pcsk1, Ripor3, Rara, Gne, Septin3, Csk, Cybrd1, Sync, Psmd4, Ankrd46, Foxb1, Mospd3, Mrps5, Gsk3b, Scg2, Birc6, Ppp6r2, Mcrip2, Gabra3, Rimklb, Ldoc1, Agtr1a,
Glra3, AW554918, Acot13, Ankrd34a, Cyfip2, Slc25a27, Mrps18c, Negr1, Ankmy2, Stard3nl, Erp29, Nfxl1, Arhgdig, Tpbg, Hmox2, Mcph1, Il22ra1, Vps18, Chl1, Alg2, Srfbp1, Prss12, Hdac3, Pqbp1, Cst5,
Tmem11, Dok5, Tmie, Acbd6, Rmnd1, Grik1, Mab21l2, Rbl1, Dpy30, Aplnr, Stmn3, Sbds, D5Ertd579e, Stx12, Erbb2, Maml3, Gna15, Slc13a5, Cntnap4, Kdm1a, Gpr85, Megf8, Adam11, Tbata, Depdc1b,
Ticam2, Elmod1, Rusc2, Abhd16a, Pik3ap1, Th, Zzz3, Pik3c3, Lrrc69, Spon2, Thoc3, Kcnc4, Tut1, Kash5, Tmem126a, Adcy9, Fam110c, Naa10, Rnd3, C11ORF53, Det1, Gnat1, Rcl1, Actr10, Entpd6,
Ripply3, Traf7, Brd9, Hes7, Washc1, Slc52a2, Nrap, Nop56, Cdh7, Etv6, Gtf2h4, Irak4, Rnf138, C19ORF43, Slco3a1, Mmaa, Kcnk13, Col19a1, Lmbr1l, Col24a1, Ppip5k2, Grin3a, Rax, Aplf, Bscl2,
Hpx, Sh3bp5l, Hpcal1, Naa15, Cnr1, Npr2, E2f3, Fgr, Mfsd6, Ttc4, Szt2, Camk2g, Sh3bp1, Dpf2, Efna5, Arl5b, Pcdh7, Kpna3, Or51f2, Slc6a1, Kcnc1, Itih1, Rftn1, Smyd2, C15ORF39,
Fgfr3, Eml4, Map4k1, Nup42, Ndufa6, C19ORF60, Cbln4, Prpf3, Rab9, Grem2, Sst, Trpc7, Mtf2, Adgrl2, Bnip3, Vash1, Slc4a7, Eif4a3, C17ORF62, Fli1, Mepe, Kcnv2, Zfp697, Gsc, Rnf208,
Vta1, Cox6b1, Chd6, Hectd2, Msto1, Ilf2, Sfrp2, Manbal, Deaf1, Senp7, Ugdh, Sgcd, Gnao1, Col4a2, Gch1, Lhx5, Serpinc1, Gfm2, Ywhag, Socs5, Ascc3, ZNF606, Asb6, Stx7, Gpr171,
Lap3, C10ORF35, Lyzl1, Kcnh7, Cdkn2b, Eid3, Gabarapl1, LOC100129361, Rln3, Slx4, Cckar, Yars2, Trpc5, Fhit, Camk1g, Thop1, Acrv1, Phax, Crhr1, Plk4, Ada, Robo2, Pex11a, Saa1, Bag2,
Birc2, Rps19, Dab1, Prmt2, Gria4, Best2, Trim63, Arfgef1, Pin4, Gpc5, Serpina12, Sms, Hmx3, Pde3b, Fscn2, Pomp, Psd, Wnt1, Poc5, Evl, Zfp524, Akr1b10, Unc119, Syn3, Med12l,
Atp5if1, Hdac6, Dgkd, KIAA1244, Eef2, Aldh1l2, Ncaph2, Mtf1, Iqsec3, Usp49, Dmac2, Eefsec, Meis3, Cdyl2, Plpp7, Rbck1, Ephb4, Pip4k2c, Zfp366, Asphd2, Dab2ip, Hemk2, Psmb1, Sf3a1, Fuca2,
Acot8, Apoc2, Nfkbie, Mab21l1, Adss1, Lrit2, Penk, Sh3pxd2b, Gng3, Psma7, Stac2, Rprm, Trib2, Susd2, Crybb1, Terf2ip, Ndufs1, Btrc, Brd8, Rnft2, Sart3, Ywhab, Gripap1, ZNF358, C16ORF92,
Lysmd3, Col11a1, Lrrc24, Vps72, Brca1, Ntm, Obi1, Gabrg2, Pvalb, Rdh12, Poglut1, Runx1, Gins4, Septin14, Nova1, Ubl4a, Parm1, Art5, L2hgdh, Spryd3, Lrp11, Zg16, Cacna2d3, Tkfc, Fgf14,
Ulk3, Spock1, Stx1b, Serpini1, Rpp25, Dcaf17, Gnaz, Senp1, Lgr5, Aurkb, Pabpn1l, Peg10, Zbtb1, Gfpt2, Rcan1, Cabp7, Cdh18, Tnfrsf21, Ryr2, Abhd10, Cdx2, Hip1, Mid1, Mrps12, N4bp2l1,
Dpysl4, Insyn2a, C9ORF16, Slc22a16, Dner, Gmds, Fxyd6, Tmem240, Irf9, Uap1, Tarbp2, Hsd17b2, Ubd, Lins1, Cbx3, Rbm19
